acetylgalactosaminyltransferase activity
Drosophila melanogaster, Gene Ontology annotations

Catalysis of the transfer of an N-acetylgalactosaminyl residue from UDP-N-acetyl-galactosamine to an oligosaccharide.

Identifier: GO:0008376
Synonyms: GalNAc transferase activity
Parent terms: is a UDP-glycosyltransferase activity; is a hexosyltransferase activity
Child terms with annotated genes: polypeptide N-acetylgalactosaminyltransferase activity (12); N-acetyl-beta-glucosaminyl-derivative 4-beta-N-acetylgalactosaminyltransferase activity (2); alpha-1,4-N-acetylgalactosaminyltransferase activity (2); glucuronylgalactosylproteoglycan 4-beta-N-acetylgalactosaminyltransferase activity (1); glucuronosyl-N-acetylgalactosaminyl-proteoglycan 4-beta-N-acetylgalactosaminyltransferase activity (3)
Aspect: molecular function
Evidence codes: IDA direct assay; IEA electronic annotation; IMP mutant phenotype

Genes annotated directly (5):
- alpha4GT1 (alpha1,4-galactosyltransferase 1): enables, IMP PMID:20176925
- beta4GalNAcTA (beta1,4-N-acetylgalactosaminyltransferase A): enables, IDA PMID:15563714
- beta4GalNAcTB (beta1,4-N-acetylgalactosaminyltransferase B): enables, IDA PMID:15563714
- Chsy (Chondroitin sulfate synthase): enables, IEA
- Csgalnact (Chondroitin sulfate N-acetylgalactosaminyltransferase): enables, IEA

Further genes annotated to more specific terms (14):
alpha4GT2, CG10000, CG31776, Chpf, Pgant1, Pgant2, Pgant3, Pgant35A, Pgant4, Pgant5, Pgant6, Pgant7, Pgant8, Pgant9
